Organism: Mus musculus
Source: Mouse Genome Informatics, Mammalian Phenotype annotations of single-gene genotypes

Genes whose perturbation gives this phenotype (5):
- Dennd1a (DENN domain containing 1A): Dennd1a<em1Jgfu>/Dennd1a<em1Jgfu> PMID:30884041
- Gli3 (GLI-Kruppel family member GLI3): Gli3<Xt-J>/Gli3<Xt-J> PMID:20570969
- Odad3 (outer dynein arm docking complex subunit 3): Odad3<tm1b(EUCOMM)Hmgu>/Odad3<tm1b(EUCOMM)Hmgu> PMID:31383820
- Tmem67 (transmembrane protein 67): Tmem67<tm1Dgen>/Tmem67<tm1Dgen> PMID:23283079
- Wdfy3 (WD repeat and FYVE domain containing 3): Wdfy3<disc>/Wdfy3<disc> PMID:25198012

Phenotype: increased forebrain size
greater than average size of the anterior of the three primary divisions of the developing chordate brain or the corresponding part of the adult brain (in vertebrates, includes especially the cerebral hemispheres, the thalamus, and the hypothalamus and especially in higher vertebrates is the main control center for sensory and associative information processing, visceral functions, and voluntary motor functions)
Identifier: MP:0012139
Synonyms: enlarged forebrain; enlarged prosencephalon; expanded forebrain; expanded prosencephalon; increased prosencephalon size
Parent terms: is a increased brain size; is a abnormal forebrain size
